Organism: Schizosaccharomyces pombe
Source: PomBase single-locus phenotype annotations

Genes whose perturbation gives this phenotype (1):
- rad17 (RFC-like checkpoint protein Rad17): rad17-K118E (amino_acid_mutation, Not assayed or wild type, microscopy) PMID:11313455

Phenotype: decreased protein-protein interaction during cellular response to hydroxyurea
A molecular function phenotype in which the binding of one protein to another occurs to a lower extent than normal during a cellular response to hydroxyurea. The relevant proteins may include the one encoded by the mutated gene, or may both be encoded by different genes.
Identifier: FYPO:0005294
Synonyms: decreased protein binding during cellular response to hydroxyurea; decreased protein-protein interaction during cellular response to HU; reduced protein-protein interaction during cellular response to hydroxyurea
Parent terms: is a decreased protein-protein interaction
